Disease: congenital myasthenic syndrome 13
Species: Homo sapiens
Database: GenCC gene-disease validity submissions
Identifier: MONDO:0013883

Genes (1):
- DPAGT1 (dolichyl-phosphate N-acetylglucosaminephosphotransferase 1): strong (autosomal recessive, Genomics England PanelApp); strong (autosomal recessive, Labcorp Genetics (formerly Invitae)) PMID:12872255 PMID:22742743; definitive (autosomal recessive, G2P) PMID:22742743
